Organism: Gallus gallus
Source: Gene Ontology annotations
Aspect: molecular function
Evidence codes: IBA biological aspect of ancestor; IEA electronic annotation; ISS sequence or structural similarity

Genes annotated directly (5):
- DHH (desert hedgehog): enables, IBA; IEA
- IHH (indian hedgehog): enables, ISS; IBA; IEA
- PTCH1: enables, IEA
- SHH (sonic hedgehog): enables, IBA; IEA
- SMO (smoothened, frizzled class receptor): enables, IBA; IEA

GO term: patched binding
Binding to a patched (ptc) protein, a receptor for hedgehog proteins.
Identifier: GO:0005113
Synonyms: ptc binding
Parent terms: is a signaling receptor binding
